abnormality of the sense of smell
Homo sapiens, Harmonizome dataset HPO Gene-Disease Associations

An anomaly in the ability to perceive and distinguish scents (odors). (Human Phenotype Ontology, HP_0004408)

Link: http://compbio.charite.de/hpoweb/showterm?id=HP:0004408
Set type: phenotype
Association: gene-phenotype associations by mapping disease genes to disease phenotypes
Measurement: association by data aggregation

Genes (44):
ANK1 ANOS1 ARSL ATP13A2 CEP290 CHD7 DNAI1 DUSP6 FEZF1 FGF17 FGF8 FGFR1 FLRT3 GNRH1 HESX1 HS6ST1 IL17RD KISS1 KISS1R LRRK2 MFN2 NSMF OTX2 PEX7 PHYH
PROK2 PROKR2 PTCH1 PTPN11 SCN9A SCP2 SEMA3A SEMA3E SHH SOX10 SOX2 SOX3 SOX9 SPRY4 STS TAC3 TACR3 WDR11 WNT3
